Organism: Caenorhabditis elegans
Source: WormBase phenotype annotations

Genes whose perturbation gives this phenotype (23):
- ect-2 (Protein ECT2): (RNAi) WBPaper00028408
- mel-26 (Protein maternal effect lethal 26;Protein roadkill): (RNAi) WBPaper00004402; (RNAi) WBPaper00004811
- skr-1 (Skp1-related protein): (RNAi) WBPaper00005129
- dyrb-1 (Dynein light chain roadblock): (allele) WBPaper00030897
- pas-3 (Proteasome subunit alpha type-4): (RNAi) WBPaper00004402; (RNAi) WBPaper00004811
- ubc-12 (NEDD8-conjugating enzyme ubc-12): (RNAi) WBPaper00004811
- rho-1 (Ras-like GTP-binding protein rhoA): (RNAi) WBPaper00028408
- fzy-1 (WD repeat-containing protein fzy-1): (RNAi) WBPaper00033077
- zyg-9 (Zygote defective protein 9): (allele) WBPaper00030890; (allele) WBPaper00030892
- ekl-1 (Tudor domain-containing protein): (RNAi) WBPaper00004402; (RNAi) WBPaper00004811
- zen-4 (Kinesin-like protein): (allele) WBPaper00030829
- mat-1 (Cell division cycle protein 27 homolog): (RNAi) WBPaper00033077
- par-2 (RING-type domain-containing protein): (RNAi) WBPaper00033077
- skr-2 (Skp1-related protein): (RNAi) WBPaper00005129
- gpr-2 (G-protein regulator 2): (RNAi) WBPaper00033077
- pfd-6 (putative prefoldin subunit 6): (RNAi) WBPaper00004402; (RNAi) WBPaper00004811
- rpt-6 (26S proteasome regulatory subunit 8): (RNAi) WBPaper00033077
- dnc-2 (putative dynactin subunit 2): (RNAi) WBPaper00038375
- use-1 (Vesicle transport protein USE1): (RNAi) WBPaper00004402; (RNAi) WBPaper00004811; (RNAi) WBPaper00036429
- tbb-2 (Tubulin beta-2 chain): (allele) WBPaper00030892
- gpr-1 (G-protein regulator 1): (RNAi) WBPaper00033077
- zyg-8 (Serine/threonine-protein kinase zyg-8): (allele) WBPaper00030890
- cdc-42 (Cell division control protein 42 homolog): (RNAi) WBPaper00028408; (RNAi) WBPaper00004196

Further genes annotated to more specific terms (39):
klp-18, par-1, cdl-1, cye-1, K07C11.11, ZK1127.5, atad-3, dyn-1, pid-3, ran-3, let-99, puf-3, cyb-3, tbg-1, cyk-4, dli-1, him-10, ran-1, rfc-3, zyg-11, npp-1, eftu-2, knl-2, aos-1, par-3,
rsa-1, wdr-20, taf-5, par-5, T04A8.7, lin-5, cyp-31A2, gpa-16, goa-1, rpn-9, lrr-1, air-1, mex-6, spd-5

Phenotype: spindle position defective early emb
Early embryos exhibit defects in the placement of the array of microtubules and associated molecules that form between opposite poles of a eukaryotic cell during mitosis or meiosis.
Identifier: WBPhenotype:0000762
Parent terms: is a spindle position orientation defective early emb; is a spindle position variant
Child terms with annotated genes: P0 spindle position abnormal (42)
